Transcription factor: Fosl1 (fos-like antigen 1) (part 1 of 3)
Species: Mus musculus
Database: UniBind robust binding sites
Method: ChIP-seq peaks with a well-placed motif match, within 1000 bases of a transcription start site; from most of the collection's experiments

Genes with a site, most supported first (7526):
Rb1cc1, ENSMUSG00000090031, Pcmtd1, ENSMUSG00000079671, Cpa6, Slco5a1, Gm28095, Lmbrd1, Ptp4a1, Gm38173, Gm28415, Il1r1, Il18rap, Tpp2, Coq10b, ENSMUSG00000103030, Aox1, Mpp4, Cyp20a1, Raph1, Platr12, Bard1, ENSMUSG00000099707, ENSMUSG00000093843, Gm29358,
Tmbim1, Prkag3, Cnppd1, Retreg2, Abcb6, Dnajb2, Ptprn, Gigyf2, Neu2, Sh3bp4, Gm36970, Gm28199, Lrrfip1, Per2, Gm19085, Ankmy1, Pam, B230216N24Rik, Kdsr, Serpinb8, Gm26080, Mir6346, ENSMUSG00000101179, Steap3, ENSMUSG00000101386,
ENSMUSG00000101791, Ccdc93, Ubxn4, Slc45a3, Gm29103, Etnk2, Gm37368, Gm28441, Gm1627, Chit1, Ppp1r12b, Lgr6, Shisa4, ENSMUSG00000097113, Gm24086, ENSMUSG00000097448, Gm37101, Dennd1b, Gm37045, Gm18553, Rgs2, Pla2g4a, Gm9687, ENSMUSG00000096851, Smg7,
Nmnat2, Acbd6, Gm37648, Gm37731, Gm36975, Rc3h1, Zbtb37, Gas5, Gm26224, Gm22489, Tnfsf4, Mir199a-2, Dnm3os, ENSMUSG00000092188, Tiprl, Mpc2, Dcaf6, Gm18407, Creg1, Gm7626, Gm37982, Mgst3, Uap1, Atf6, ENSMUSG00000053925,
Fcrlb, Fcgr4, Cfap126, Tagln2, Ifi204, Mndal, Ifi203, Opn3, Chml, Cox20, ENSMUSG00000086350, Gm38169, Cnih4, Gm37542, Gm38332, Gm38358, Rab3gap2, Gm38268, Gm26169, 1700023G09Rik, Vash2, D730003I15Rik, ENSMUSG00000094131, Sertad4, Gm15867,
Cnksr3, Stx11, Aig1, Txlnb, Gm20655, Tnfaip3, Bclaf1, ENSMUSG00000069713, Mtfr2, Ahi1, Sgk1, Slc18b1, Gm47693, ENSMUSG00000097742, Gm48486, Slc60a2b, ENSMUSG00000097890, Mical1, ENSMUSG00000090708, Ascc3, Ranbp2, ENSMUSG00000055958, ENSMUSG00000091184, Psap, Tbata,
Gm47594, Tysnd1, Ddx50, Slc25a16, ENSMUSG00000088674, Dnajc12, Jmjd1c, 4930543I11Rik, Arid5b, Mrln, Bicc1, Gm48276, Fstl3, ENSMUSG00000095615, Sbno2, Atp5f1d, Fam174c, Atp8b3, Timm13, ENSMUSG00000083808, Dapk3, Zfr2, Cactin, Fzr1, Nfic,
Glt8d2, Txnrd1, Gm38560, Nuak1, Gm47962, Ttc41, ENSMUSG00000054027, Slc17a8, Bltp3b, Slc25a3, Gm4800, Gm32468, Metap2, Ndufa12, Tmcc3, Gm36283, ENSMUSG00000112716, Tbk1, Xpot, Gm47582, Ddit3, ENSMUSG00000092384, LOC139637967, Stac3, ENSMUSG00000086499,
Lrp1, Stat6, Apon, Pan2, Rnf41, Myl6b, Erbb3, Tmem198b, Slc35e4, Gal3st1, Ap1b1, Kremen1, Xbp1, Hus1, Upp1, Cobl, Sertad2, Aftph, Rel, Vrk2, ENSMUSG00000068314, Gm12092, Rtn4, Gm12094, Acyp2,
ENSMUSG00000087474, ENSMUSG00000085772, Rhbdf1, Fgf18, Pank3, Rars1, Mir146, Adam19, Rack1, Gm25296, Tbc1d9b, Zfp354c, Zfp354b, Fnip1, G3bp1, Mprip, ENSMUSG00000098349, Tom1l2, Drc3, Top3a, Smcr8, Natd1, Map2k3os, Gm45605, Gm12273,
Specc1, Zswim7, Ttc19, ENSMUSG00000087120, Pmp22, Mir6406, Ndel1, Per1, Aloxe3, Kcnab3, Cd68, Kctd11, Mir6924, Acadvl, Dlg4, Pld2, ENSMUSG00000072768, Gm12319, Tax1bp3, Emc6, Cluh, Gm28180, Rilp, Mir3971, Myo1c,
Ssh2, Rab34, Mir193a, ENSMUSG00000109297, Ccl7, Ccl9, E230016K23Rik, Dusp14, Mrm1, Znhit3, Rnft1, ENSMUSG00000099291, ENSMUSG00000104856, Mtmr4, Gm11496, Nme1, Nme1-nme2, Spag9, Ankrd40, Col1a1, Snf8, Atp5mc1, Gm11537, Arhgap23, Cdk12,
Nr1d1, Rara, Krt25, Krtap1-5, Krtap2-4, Krtap4-25, Krt13, Eif1, Mir6928, Plekhh3, Vps25, Coa3, ENSMUSG00000064702, Cdc27, Myl4, Mrc2, Gm11715, Pitpnc1, Psmd12, Sox9, Recql5, Sap30bp, Unk, Ubald2, Mfsd11,
Srsf2, Sec14l1, Septin9, Chmp6, Mafg, Gm11774, Dtnb, Gm48075, Laptm4a, Gm48774, Rpl21-ps2, Gm48558, Gm18114, Gm36495, Rock2, Slc66a3, ENSMUSG00000113093, Rrm2, Gm47705, Cmpk2, Sypl1, 4933406C10Rik, Polr1f, Ifrd1, Gm7008,
Mir1938, Dnajb9, Mir5627, Pnpla8, Gm47096, Stxbp6, Gm10465, Slc25a21, Mipol1, Prps1l3, Klhdc2, Sos2, Trim9, ENSMUSG00000112945, Frmd6, ENSMUSG00000113900, Psma3, Pcnx4, Gm39473, Rhoj, Plekhg3, Mir5135, Fntb, Pals1, 9430078K24Rik,
Cox16, Rbm25, Mideas, Flvcr2, Gtf2a1, Gm47116, Lyset, Moap1, Glrx5, ENSMUSG00000113722, ENSMUSG00000097451, Traf3, ENSMUSG00000097081, Atp5mj, Inf2, ENSMUSG00000103898, Sp4, Asb13, Akr1c14, Gm35413, Gm47507, Gm47514, Pitrm1, Lgals8, Gli3,
A530046M15Rik, H2ac14-ps, H2bc14, ENSMUSG00000085620, Gmds, ENSMUSG00000113965, Serpinb6a, Ripk1, 4930447K03Rik, Gm48703, ENSMUSG00000114525, Gcnt2, Smim13, Ranbp9, Gm34276, Gm47460, Fam8a1, Ippk, Shc3, Gadd45g, Gm26651, Gm48550, Gm48623, Mxd3, B230219D22Rik,
Cxcl14, Fbp2, Gm47586, Ptch1, Ercc6l2, Zfp367, Zfp493, Pdcd6, Cast, Ell2, ENSMUSG00000114125, Rhobtb3, ENSMUSG00000114554, 9330111N05Rik, Gm4211, Gm49223, Acot12, 4833422C13Rik, Gm15907, Gm48730, F2r, ENSMUSG00000092116, Tnpo1, Mast4, Depdc1b,
ENSMUSG00000090358, Pde4d, Ankrd55, Gm48876, ENSMUSG00000088814, Parp8, Il3ra, Nr1d2, Dusp13b, Gm37590, Gm47907, Gm26660, Zmiz1, Gm47920, Appl1, Selenok, Dnah1, Gm49217, Sh3bp5, Glud1, Shld2, Bmpr1a, Ghitm, Gm15765, ENSMUSG00000115275,
Ddhd1, Mir5131, Gm48912, 4933425B07Rik, Gm49319, Gm18811, Lgals3, 4930538L07Rik, 4930447J18Rik, Ap5m1, Exoc5, Gm49342, Pnp, Zfp219, Gm49086, Gm49256, Tox4, Rab2b, Tinf2, Gm49067, Spata13, Sacs, ENSMUSG00000102151, Wdfy2, Mir8098,
Clu, Bnip3l, Dock5, Pdlim2, Gm4240, Dmtn, Htr2a, Tsc22d1, Kbtbd7, Elf1, Gm9275, Scel, 9330188P03Rik, Gm49033, Gm49031, Fbxo4, ENSMUSG00000087221, Gm20957, Gm17044, Zfr, Snord123, Gm34150, Gm34529, Gm8705, Gm49077,
2310043O21Rik, Baalc, Ccn3, Gm49211, Has2os, Tmem65, Ndufb9, Tatdn1, Washc5, Nsmce2, Trib1, Gm19510, Myc, ENSMUSG00000098308, Asap1, Ccn4, ENSMUSG00000091412, Slc45a4, Tigd5, Ccdc166, Puf60, Plec, Gpt, Rbfox2, Apol7a,
Gm49490, ENSMUSG00000097085, Triobp, Micall1, Pla2g6, Sun2, Gm16576, Rpl3, ENSMUSG00000105167, Atf4, Enthd1, 8430426J06Rik, Rangap1, Srebf2, Cyb5r3, Gm49463, Tspo, ENSMUSG00000089680, Cpne8, Gm49173, Slc38a1, Rapgef3, Hdac7, Vdr, Snora2b,
Tuba1b, Tuba1c, ENSMUSG00000095635, Gm5475, AU021063, Rarg, Cbx5, Hnrnpa1, Gm37322, Dnaja3, Ubald1, Gspt1, Mir1945, Snx29, Mpv17l, Pdxdc1, Fgd4, Gm6440, Med15, Dgcr6, ENSMUSG00000087556, Gm49588, ENSMUSG00000088049, 1300002E11Rik, Etv5,
Gm49514, Gm4521, 4632428C04Rik, ENSMUSG00000116617, ENSMUSG00000116793, Pcyt1a, Tnk2, Itgb5, 1600019K03Rik, Slc49a4, Hspbap1, Cd80, Gm9968, Naa50, Atp6v1a, Gtpbp8, Ccdc80, Atg3, Slc35a5, Gm15638, ENSMUSG00000102101, Nit2, ENSMUSG00000097876, ENSMUSG00000097896, Col8a1,
Cldnd1, Vgll3, Gm11146, Gm49226, Adamts5, ENSMUSG00000055972, Itsn1, Cryzl1, Rcan1, Runx1, Dyrk1a, 1600002D24Rik, Hmgn1, Scaf8, Gm21926, 3300005D01Rik, ENSMUSG00000076038, Dynlt1b, Prkn, Pacrg, Agpat4, Airn, Acat3, Riok2, Gm53028,
Zfp948, Zfp983, ENSMUSG00000117070, Zfp945, Elob, Prss30, Prss22, Pkd1, Spsb3, Nubp2, Fam234a, Crebrf, ENSMUSG00000087693, Gm36199, ENSMUSG00000117575, Pim1, Btbd9, Gm50240, Brd4, Zfp81, Angptl4, Brd2, Gm50336, Ddr1, Flot1,
Mdc1, Dhx16, Trim26, Pla2g7, ENSMUSG00000089849, Runx2, Nfkbie, Hsp90ab1, Slc29a1, Plin4, Ticam1, Rab31, Themis3, Tgif1, Gm9320, Myl12a, Ypel5, Lbh, Gm25406, Gm50020, Ltbp1, Rhoq, Socs5, ENSMUSG00000117414, Crem,
Epc1, Mpp7, Snrpd1, Rmc1, Osbpl1a, Gm29992, Gm50097, Mapre2, Ino80c, ENSMUSG00000097363, Wdr36, Fam53c, Gm41693, Sra1, Rbm27, Gm4013, Sema6a, Csnk1g3, ENSMUSG00000086607, Smim3, Synpo, Csnk1a1, Spink13, Gm26972, Txnl1,
Nars1, Gm50352, Nedd4l, ENSMUSG00000114210, Ccbe1, Gm15958, Tubb6, Tcf4, Rab27b, ENSMUSG00000076229, ENSMUSG00000117754, Ark2n, ENSMUSG00000056682, F830208F22Rik, Gm18978, Gm10524, Zfp516, Gm50416, Gstp1, Clcf1, ENSMUSG00000117873, Mir6985, Syt12, 2010003K11Rik, Gm54420,
Rin1, Rela, Sipa1, Malat1, Frmd8, Slc25a45, Sac3d1, Rps6ka4, Ppp1r14b, Rtn3, Plaat5, Slc3a2, Gm25855, ENSMUSG00000108414, Lrrn4cl, Fads3, Vps37c, A430093F15Rik, Prpf19, Stx3, Patl1, Osbp, Dtx4, Fam111a, Zfp91,
Lpxn, Gm44505, Gm50277, Anxa1, ENSMUSG00000118047, Zfand5, 2410080I02Rik, Klf9, D930032P07Rik, Jak2, Sgms1, Acta2, Fas, Gm50173, Rpp30, Ankrd1, Btaf1, Tm9sf3, Zfyve27, Hps1, Gm16244, Dnmbp, Mir5114, Sfxn3, Nfkb2,
4833438C02Rik, Nt5c2, Sh3pxd2a, Sfr1, Gsto1, Gsto2, ENSMUSG00000092966, Itprip, Add3, Mxi1, Dclre1a, Nhlrc2, Ccdc186, Ablim1, Gfra1, Emx2, Emx2os, Cacul1, ENSMUSG00000092655, Fam107b, Celf2, Gm13293, Vim, ENSMUSG00000104106, ENSMUSG00000098575,
Il1rn, Gm13415, Dph7, Nrarp, Tor4a, Ndor1, Tmem203, Abca2, Paxx, Notch1, Snhg7os, Med22, Rpl7a, Col5a1, Ak8, Spaca9, Rapgef1, Zdhhc12, Phyhd1, Ptpa, ENSMUSG00000075416, Pip5kl1, ENSMUSG00000075405, Ttc16, Ptrh1,
Zbtb43, Hspa5, Psmd5, Traf1, Cntrl, Zeb2, Zeb2os, ENSMUSG00000098566, Gm13470, Tnfaip6, Gm14035, Cytip, Dhrs9, Klhl41, Atf2, Sestd1, Gm13684, Mtch2, Gm13778, Alkbh3os1, Traf6, ENSMUSG00000085417, Trim44, Cd44, Caprin1,
A930018P22Rik, Arhgap11a, Gm28183, Knl1, Rmdn3, Gm14137, Chac1, Mapkbp1, Ehd4, Mapda, Lcmt2, Eif3j1, ENSMUSG00000104603, Duoxa1, Shc4, Ap4e1, Snrnp200, 1810024B03Rik, Mrps5, Zfp661, Morrbid, Anapc1, Ddrgk1, Prnp, Prn,
Gm14052, Dstn, Kat14, Pet117, Gm14093, ENSMUSG00000092758, Entpd6, Angpt4, Fam110a, Srxn1, Pofut1, Plagl2, Gss, ENSMUSG00000085010, Mmp24os1, Eif6, Gm16098, Epb41l1, Src, Blcap, Ralgapb, Lpin3, ENSMUSG00000053353, Wfdc3, Acot8,
Zswim3, Zswim1, Zmynd8, Slc9a8, Gm11476, Gm11475, Ube2v1, A530013C23Rik, Gm14321, AY702102, Pfdn4, Gm16796, Osbpl2, Mrgbp, Tpd52l2, Uckl1, Gm29137, Rpl22l1, ENSMUSG00000103827, Sec62, ENSMUSG00000097786, Pik3ca, Actl6a, ENSMUSG00000083388, Ankrd50,
Gm29741, Gm37854, Naa15, Mgst2, Gm5641, Dclk1, Tm4sf1, Ptx3, Gask1b, ENSMUSG00000102191, Map9, Sh3d19, Mef2d, 1700113A16Rik, Smg5, Lmna, Shc1, Gm24608, Mir7669, Slc39a1, S100a3, Gm42674, S100a4, S100a6, S100a7a,
Them4, Snx27, Psmb4, Psmd4, Cdc42se1, Mllt11, Arnt, Mcl1, Adamtsl4, Mir7014, Ecm1, Gm43554, Csde1, Nras, Gm43066, Hipk1, Gm43260, ENSMUSG00000104973, ENSMUSG00000105355, Slc6a17, Gm43097, Slc25a24, Gm19391, Dph5, A930005H10Rik,
Sass6, Trmt13, 1700061I17Rik, ENSMUSG00000093054, Snx7, F3, Gm43823, Sec24d, ENSMUSG00000105784, Gar1, Gm4861, Eif4e, Mir1956, Gbp3, ENSMUSG00000106361, ENSMUSG00000105619, Dnai3, Rps20, Gm24016, ENSMUSG00000086233, Dpy19l4, ENSMUSG00000085027, Pip4p2, Ufl1, ENSMUSG00000087049,
Dnajb5, Atosb, Tpm2, Gne, Exosc3, Slc25a51, ENSMUSG00000088892, Gm829, Tbc1d2, Stx17, Cavin4, ENSMUSG00000081504, Klf4, Ctnnal1, Pakap, Txn1, ENSMUSG00000073843, ENSMUSG00000085223, ENSMUSG00000086413, Gm49891, Gm12602, Plaa, Junos, I0C0044D17Rik, Cachd1,
8030443G20Rik, Nrdc, Ttc39a, Ttc39aos1, Cmpk1, Mast2, Prdx1, Dmap1, Slc2a1, Ctps1, Cap1, Mfsd2a, Macf1, Stk40, Thrap3, Map7d1, Clspn, Psmb2, Gjb4, Yars1, S100pbp, Sync, Iqcc, Ptp4a2, Tinagl1,
Epb41, ENSMUSG00000070717, ENSMUSG00000077323, Gm28872, Wasf2, Gpr3, Tmem222, ENSMUSG00000086850, Cnksr1, ENSMUSG00000089199, Pla2g2e, Tmco4, Capzb, Ubr4, Arhgef10l, Epha2, ENSMUSG00000093180, Tnfrsf1b, Fbxo6, Kif1b, Gm13091, Camta1, Klhl21, Gm9768, Gm13645,
ENSMUSG00000090057, Nadk, ENSMUSG00000085352, ENSMUSG00000106269, Abcb8, Nub1, Gm43611, Lmbr1, ENSMUSG00000097561, Ube3c, Dnajb6, ENSMUSG00000053121, Il6, ENSMUSG00000085099, Slc35f6, Mir5625, Tmem214, Gm43808, Cgref1, Zfp513, Mrpl33, Fosl2, Rnf4, Rgs12, Tbc1d14,
Mrfap1, Cpeb2, Gm43020, Gm43184, Gm36017, Med28, ENSMUSG00000077696, ENSMUSG00000106808, Pgm2, Gm3716, Ugdh, Smim14, Gm43552, ENSMUSG00000107195, ENSMUSG00000106768, Limch1, Tmem33, Gm40314, Aasdh, Cenpc1, Shroom3, Antxr2, Gm42759, Prkg2, Vamp9,
Gpat3, ENSMUSG00000087611, Lrrc8b, ENSMUSG00000105826, Idua, Chek2, Hscb, Rnf10, ENSMUSG00000081282, Bicdl1, Gm14508, Srrm4, Wsb2, Pptc7, P2rx7, AI480526, 4932422M17Rik, Vps33a, Gm42651, Rabgef1, Sbds, Tyw1, Gm36266, Zkscan1, Zscan21,
Gm38232, ENSMUSG00000106127, Micall2, Mafk, Mrm2, Nudt1, Radil, Smurf1, Pdap1, Bud31, Zfp655, Slc46a3, ENSMUSG00000107098, Katnal1, Gm15406, Gm42788, Medag, ENSMUSG00000107387, Gm37883, Thsd7a, Tes, Gm15473, Cav2, Cav1, Gm29591,
Met, Ndufa5, Asb15, Mir129-1, Hilpda, Ahcyl2, ENSMUSG00000087846, Lncpint, Akr1b8, Cald1, Stmp1, Fam180a, Zc3hav1, Gm23010, Zyx, Cul1, ENSMUSG00000052241, Zfp775, Gpnmb, Tra2a, Osbpl3, ENSMUSG00000085412, ENSMUSG00000098536, ENSMUSG00000099068, Creb5,
Nt5c3, Smarcad1, E230016M11Rik, Vamp5, Mat2a, Particl, Capg, Retsat, Elmod3, Gm38114, Gm15864, 2310069B03Rik, Gm44012, Tprkb, Nat8f1, Isy1, Vmn1r40, Tmem43, Chchd4, ENSMUSG00000108574, ENSMUSG00000097462, Uba3, Arl6ip5, Gm44439, Bhlhe40,
0610040F04Rik, Ogg1, Gm15492, Hrh1, Vgll4, H1f8, Rad52, ENSMUSG00000097831, Mfap5, Gm5112, Mlf2, Cops7a, Foxm1, ENSMUSG00000107946, Klra2, Gprc5a, Gm36582, Emp1, H2aj, ENSMUSG00000105415, Arhgdib, Aebp2, Gm44013, Etfrf1, Dnai7,
Lmntd1, ENSMUSG00000085658, Dennd5b, Gm29708, ENSMUSG00000107985, Rps9, Leng8, D030047H15Rik, Tmem238, Epn1, Zfp954, Zscan22, Calm3, Opa3, Fosb, ENSMUSG00000108854, Ercc1, Gm16184, Pvr, ENSMUSG00000090075, Zfp112, Plaur, Bckdha, Exosc5, Egln2,
Coq8b, ENSMUSG00000084974, Sertad1, Hipk4, Akt2, Map3k10, Hnrnpl, Lgals7, Actn4, Ggn, Zfp790, Capns1, Gm26810, Hspb6, Proser3, Mir9769, Lin37, Gm12758, ENSMUSG00000086526, 2610021A01Rik, Atf5, ENSMUSG00000074141, Nup62, Akt1s1, Tbc1d17,
Mir707, Nosip, Prrg2, ENSMUSG00000003271, ENSMUSG00000109602, Emp3, Gm14377, Gm2788, ENSMUSG00000088722, Cyfip1, Herc2, Gm34121, Klf13, Mir6416, 1810008I18Rik, Gm10974, ENSMUSG00000109039, ENSMUSG00000109329, ENSMUSG00000086628, Arrdc4, ENSMUSG00000109021, Rgma, A730056A06Rik, Isg20, Mfge8,
Gm44951, Furin, Gm44851, ENSMUSG00000109341, Prss23, Gm2546, Picalm, 2310010J17Rik, Gm15413, Gab2, Tsku, Gm44507, Lipt2, Lrrc51, Cavin3, Gm45667, Ascl3, Gm23100, ENSMUSG00000085049, Gm45614, Xylt1, Gm44652, 4930505K13Rik, Pdzd9, ENSMUSG00000108935,
Nupr1, Bola2, Ppp4c, Mylpf, Tbc1d10b, Zfp747, Setd1a, Stx4a, Bag3, Fam53b, Gm45339, Ptpre, Zfp511, Tubgcp2, Bet1l, Ric8a, Gm45785, Rnh1, Rassf7, Cd151, Tspan4, Lsp1, Nap1l4, Dhcr7, Gm14376,
Gm44930, Tpcn2, Mrgprf, Lrrc8e, Snapc2, ENSMUSG00000108941, Gm32540, Irs2, Gm7669, Gm45745, Letm2, ENSMUSG00000043794, ENSMUSG00000110222, 2310008N11Rik, Plpbp, ENSMUSG00000091154, Eif4ebp1, ENSMUSG00000110015, Gm38414, ENSMUSG00000081316, Asah1, Helt, Clcn3, Gm16178, Palld,
Gm24677, Ndufa13, Tssk6, Yjefn3, Borcs8, Rfxank, ENSMUSG00000079033, Tmem161a, Uba52, Iqcn, Map1s, Ocel1, Tpm4, Large1, Gm45714, Gm8077, Usp38, Adgrl1, N4bp1, Adcy7, Cyld, Nup93, Gm15889, Herpud1, Gm15890,
Adgrg1, Gins3, ENSMUSG00000110661, Matcap1, ENSMUSG00000110611, Zdhhc1, Atp6v0d1, ENSMUSG00000104168, Cenpt, Psmd7, Ist1, Ap1g1, St3gal2, Glg1, Mir1957b, Gm30052, Osgin1, Gm38379, 6430548M08Rik, A330074K22Rik, Gse1, Mir7687, Mthfsd, Cdt1, Gm15775,
ENSMUSG00000110498, Tomm20, Msantd4, Casp12, Birc2, Chordc1, Dnmt1, ENSMUSG00000097439, Keap1, Cdkn2d, Mir199a-1, Swsap1, Gm27240, St3gal4, Pate1, Chek1, Vwa5a, 1700063D05Rik, Mir100hg, ENSMUSG00000110981, Tbcel, Usp2, Cbl, Gm47204, Bcl9l,
Gm47232, Phldb1, Dixdc1, Cryab, Hspb2, Fdxacb1, Cfap68, Gm25558, Mir34b, Mir34c, Btg4, ENSMUSG00000099213, Poglut3, Commd4, Prmt2ip, Clk3, ENSMUSG00000103486, Gm47271, Neo1, Hexa, ENSMUSG00000052143, Gm36033, Smad6, Parp16, ENSMUSG00000095738,
Pdcd7, Spg21, Rab8b, Tpm1, Anxa2, Nedd4, Atosa, Cd109, Gm29164, Tpbg, Gm10634, Mthfsl, Gm16262, ENSMUSG00000065346, ENSMUSG00000100522, Zbtb38, Nmnat3, Pccb, Parp3, Rrp9, Tex264, Naa80, Inka1, 4930447F24Rik, Rhoa,
Tcta, Gpx1, Qars1, Arih2, Gm24259, Ip6k2, Shisa5, Trex1, Lrrfip2, Osbpl10, Tgfbr2, Xirp1, Rpsa, Gm35454, Zfp445, Wdr45, Gm45208, Wdr13, Timp1, F8a, Ikbkg, Gm14848, Pbdc1, Gm1720, Gm37329,
Tcea1, ENSMUSG00000097797, Rrs1, Adhfe1, Mybl1, ENSMUSG00000088153, ENSMUSG00000097628, Sulf1, Gm38319, Gm5523, Eya1, Ly96, Mir206, Lincmd1, ENSMUSG00000102093, Zfp451, Dst, Bend6, Gm23792, Fer1l5, Sema4c, Cox5b, Actr1b, Vwa3b, Snord89,
Gm37347, ENSMUSG00000102676, Fhl2, Gm3489, Wdr75, ENSMUSG00000061863, Satb2, ENSMUSG00000087022, Orc2, Gm20257, Flacc1, Cflar, Trak2, Stradb, Cdk15, ENSMUSG00000089276, Gm37531, ENSMUSG00000103822, ENSMUSG00000088973, Pard3b, Gm24942, Creb1, ENSMUSG00000100437, Ccnyl1, 2810408I11Rik,
Plekhm3, Idh1, Gm28497, ENSMUSG00000093956, Gpbar1, Catip, Cryba2, Zfand2b, Gmppa, Stk11ip, Cul3, Agfg1, ENSMUSG00000093782, Gm29519, Mir6353, Gm37738, 9930111H07Rik, Cab39, Ptma, Ngef, Ugt1a6a, Arl4c, Cops8, Otos, Dusp28,
Capn10, Gpr35, Stk25, 4930440C22Rik, Ppip5k2, ENSMUSG00000100247, Mir3473f, Gm28189, Rnu4atac, ENSMUSG00000107722, Ralb, Gm37745, Tmem37, En1, Gpr39, Pfkfb2, Gm37954, ENSMUSG00000099959, Nucks1, Elk4, Tmcc2, Mdm4, Gm29257, Ppp1r15b, Gm26616,
Ppfia4, Kdm5b, Gm28277, Tmem9, Gm37552, Camsap2, ENSMUSG00000104145, Gm28501, Nek7, Gm5833, ENSMUSG00000099808, Glrx2, Ptgs2, Ptgs2os, Ptgs2os2, Ivns1abp, ENSMUSG00000100954, Lamc2, ENSMUSG00000079138, Shcbp1l, Rnasel, C230024C17Rik, Gm28512, Ier5, Stx6,
Gm5532, Sec16b, Tnr, Cacybp, 4933417C20Rik, Gm37529, Rabgap1l, Gm24988, Gm22357, Gm37634, Suco, Vamp4, Gm37644, Gorab, Scyl3, Gm32391, ENSMUSG00000103383, Dpt, Gm20743, Gpr161, ENSMUSG00000102363, Gm37856, Gm36980, Rgs4, Hsd17b7,
3110045C21Rik, Gm37748, Uhmk1, 4930500M09Rik, Sh2d1b1, Mpz, Sdhc, F11r, Dcaf8, Ifi211, Ifi205, Or10aa1, Or10aa3, Akt3, Gm38300, Drc8, Coq8a, Tmem63a, ENSMUSG00000102234, Capn2, Gm37800, Eprs1, ENSMUSG00000097261, Gm37134, Gm37491,
ENSMUSG00000097845, Flvcr1, Spata45, Ints7, Dtl, Utp25, Mir3962, Esr1, Rgs17, Sash1, Rab32, Fbxo30, ENSMUSG00000097007, Gm48697, Gm7525, Plagl1, Gm37299, ENSMUSG00000111447, Pde7b, LOC139637970, Gm47787, Gm15271, ENSMUSG00000081259, Epb41l2, Tmem200a,
Arhgap18, Gm48233, ENSMUSG00000046463, Cep57l1, Sesn1, ENSMUSG00000111293, Crybg1, ENSMUSG00000075162, Gm35028, Gm47017, Gja1, Fabp7, Smpdl3a, Gcc2, Lims1, Sh3rf3, Micu1, Dnajb12, Sgpl1, Adamts14, Eif4ebp2, Lrrc20, D830039M14Rik, Gm28447, Ppa1,
Herc4, ENSMUSG00000045391, ENSMUSG00000112267, 1110002J07Rik, Gm26576, Nrbf2, Ado, ENSMUSG00000112619, Rhobtb1, A930033H14Rik, Cdk1, Ank3, ENSMUSG00000052426, Gm48023, Zwint, Smarcb1, Col6a1, Pcbp3, Trappc10, Cstb, ENSMUSG00000112623, Hacl2, 2610008E11Rik, Plpp2, Rnf126,
Ptbp1, E130317F20Rik, Arid3a, Midn, Cirbp, ENSMUSG00000084658, Abhd17a, Gm29093, Oaz1, Map2k2, Pias4, Matk, Gm16104, Gm47073, Gm40723, Nopchap1, Tcp11l2, Rfx4, Ric8b, Abtb3, Hsp90b1, ENSMUSG00000092686, Gm48195, Scyl2, 1500026H17Rik,
Tmpo, ENSMUSG00000110794, Mir1931, Mir7688, Eea1, ENSMUSG00000117008, Btg1, Gm33981, Osbpl8, Phlda1, ENSMUSG00000112706, Gm20758, ENSMUSG00000089934, Tbc1d15, Rab21, ENSMUSG00000112301, Thap2, ENSMUSG00000096357, Mdm2, Gm4065, Dyrk2, Gm47480, Helb, Tmbim4, Mir763,
Gm38289, Lemd3, Gns, Gm48591, Gm48878, Slc16a7, Mettl1, Eef1akmt3, Ptges3, Baz2a, ENSMUSG00000088393, Smarcc2, Mir8105, Mmp19, Cd63, Rdh5, Itga7, Smtn, Morc2a, Tug1, 4921536K21Rik, Tbc1d10a, Zmat5, Uqcr10, Nf2,
Ewsr1, Rhbdd3, Gm25142, Nudcd3, A730071L15Rik, ENSMUSG00000086839, Purb, Gm11979, Gm11987, Sec61g, ENSMUSG00000085091, Slc1a4, Lgalsl, Gm12037, Peli1, Wdpcp, Mdh1, ENSMUSG00000085803, Gm12055, Zrsr1, ENSMUSG00000088010, Gm12064, Ranbp17, Kcnip1, ENSMUSG00000085090,
Mat2b, ENSMUSG00000045877, Ttc1, Gm12153, ENSMUSG00000076031, ENSMUSG00000081251, Irgm1, Zfp62, Mgat1, Sqstm1, Maml1, Hnrnph1, Rufy1, Gm12200, Clk4, Msantd5l, N4bp3, D930048N14Rik, Trappc2b, Sec24a, Ppp2ca, ENSMUSG00000093006, Gm12207, Vdac1, Mir7671,
ENSMUSG00000082380, Slc22a4, Cdc42se2, Hint1, Slc36a1os, Gemin5, Wnt9a, Or2b11, ENSMUSG00000108457, Flcn, ENSMUSG00000087249, Srebf1, Aldh3a1, Aldh3a2, Sack1g, ENSMUSG00000081340, Gm12276, Mmgt2, Trim16, Tvp23b, ENSMUSG00000085532, Zkscan6, Myh1, ENSMUSG00000085479, Aurkb,
Borcs6, Tmem107, 9130213A22Rik, Tnfsf13, Polr2a, Plscr3, Eif5a, Dvl2, Arrb2, Cxcl16, Zmynd15, Rpl23a-ps2, C1qbp, Gm24211, Sgsm2, Mir132, Mir212, 1700016P03Rik, Dph1, Mir22hg, Gm16075, Nxn, Gosr1, Blmh, Coro6,
Tlcd1, Mir7653, Gm17235, ENSMUSG00000070354, Evi2a, Psmd11, Gm17268, Rffl, Slfn10, Slfn2, ENSMUSG00000064856, Acaca, Appbp2, Appbp2os, Akap1, Elobl, Rsad1, Kat7, Gm11520, Phospho1, ENSMUSG00000085578, 4833417C18Rik, ENSMUSG00000098827, Krtap2-20, Krt16,
ENSMUSG00000086163, Acly, Coasy, Aoc3, Ifi35, ENSMUSG00000065944, Hrob, Tmub2, ENSMUSG00000086283, Arf2, LOC115487808, Ddx42, Ccdc47, Ern1, Snord104, Gm22711, ENSMUSG00000105884, Pecam1, Milr1, ENSMUSG00000083356, Gm11714, Fam20a, Map2k6, ENSMUSG00000085985, ENSMUSG00000020624,
Ttyh2, Fdxr, Grb2, Tmem94, H3f3b, Sphk1, Sphkos, St6galnac2, Tnrc6c, Tmc6, Afmid, Tk1, Socs3, Pgs1, Cyth1, Usp36, Eif4a3, Endov, A930037H05Rik, Hgs, Arl16, Npb, Hmga1b, Narf, Fn3krp,
Asxl2, 1110002L01Rik, Atad2b, 5033421B08Rik, Gm47391, Cyria, Gm36372, E2f6, Gm48291, Nol10, ENSMUSG00000114024, Gm20535, Cys1, Id2, Sh3yl1, Acp1, Gm25408, Lamb1, Dus4l, Gm48809, Hbp1, ENSMUSG00000092931, Atxn7l1, ENSMUSG00000079143, ENSMUSG00000052376,
ENSMUSG00000113792, Ahr, Gm48236, Arl4a, Scin, Gm48518, ENSMUSG00000064489, ENSMUSG00000064663, ENSMUSG00000112412, Gm24296, Nfkbia, Pax9, Klhl28, Togaram1, L2hgdh, Dmac2l, Atl1, Map4k5, Ppm1a, Six4, Hif1a, Wdr89, Zbtb1, Zbtb25, Gm17194,
Rad51b, Zfyve26, Erh, Slc39a9, Susd6, Gm47941, Ttc9, Gm47681, Acot2, Rnf113a2, Gm48709, Acyp1, Fos, Ttll5, Erg28, Tshr, Kcnk10, Psmc1, Rps6ka5, Ppp4r3a, D130020L05Rik, Gm37019, Syne3, ENSMUSG00000088789, Bdkrb2,
Bdkrb1, B830012L14Rik, Gm47187, ENSMUSG00000113361, Gm26912, Zfp839, Gm48630, Eif5, Mark3, 2810029C07Rik, Klc1, 5033406O09Rik, Tmem179, Adss1, Cep170b, Clba1, Cdca4, Pacs2, Ncapg2, D430020J02Rik, Sp8, Akr1c18, Akr1c20, ENSMUSG00000053499, Gm28155,
ENSMUSG00000097009, B3galnt2, Tbce, Gm48017, Gm26645, ENSMUSG00000097806, Inhba, Stard3nl, Gm42683, Elmo1, Trim27, Zscan26, ENSMUSG00000082396, H2ac13, H2bc13, ENSMUSG00000105014, ENSMUSG00000085331, H3c11, C230035I16Rik, ENSMUSG00000113440, Btn1a1, H3c6, ENSMUSG00000088030, H4c3, Gm11343,
Gm23340, E2f3, Gm11382, Serpinb9, Serpinb9b, ENSMUSG00000113726, Gm6093, Gm47916, 1110046J04Rik, Tubb2a, Gm47065, ENSMUSG00000088573, Fam50b, Gm48694, Cdyl, Rpp40, Gm48746, ENSMUSG00000114329, Cage1, ENSMUSG00000103789, Gm48056, Cap2, ENSMUSG00000114752, Nup153, Dek,
ENSMUSG00000114681, ENSMUSG00000114843, A330048O09Rik, Ninj1, Fgd3, Cenpp, Fbxw17, LOC139441153, Secisbp2, Cltb, Prelid1, Pdlim7, Spock1, Naa35, Golm1, Isca1, ENSMUSG00000089875, ENSMUSG00000114452, ENSMUSG00000113459, Gm47417, Ctsl, Gm28557, Zfp85, ENSMUSG00000113909, ENSMUSG00000112964,
Erap1, ENSMUSG00000086743, Glrx, Mctp1, Lysmd3, Mef2c, Msh3, Dhfr, Homer1, Gm47216, Zbed3, Gm48575, ENSMUSG00000114348, ENSMUSG00000114282, Bdp1, Kdg4, Srek1, Gm47851, Cwc27, Srek1ip1, Kif2a, 3830408C21Rik, Gm48684, Pelo, Gm18945,
Rpp14, Pdhb, Acox2, Gm48860, Oxsm, Gm47794, Top2b, Mrps16, Usp54, ENSMUSG00000099966, Ndst2, Comtd1, A430057M04Rik, ENSMUSG00000114352, ENSMUSG00000114922, Slmap, Gm18215, Gm25697, Erc2, Gm48004, ENSMUSG00000114553, Pbrm1, Ankrd28, Galnt15, Ncoa4,
Arhgap22, Mapk8, Anxa8, Gm49202, Ldb3, Ccser2, Gpr15lg, Gm17173, Gnpnat1, Gm37257, Gm48917, Samd4, ENSMUSG00000115100, Fbxo34, ENSMUSG00000021846, Tmem260, Osgep, Apex1, Pip4p1, Ang2, Trav12-2, Trav5-2, Dad1, Abhd4, Oxa1l,
Haus4, ENSMUSG00000100162, Ap1g2, Ipo4, Gmpr2, Nedd8, Fgf9, Cab39l, Setdb2, Cdadc1, Spryd7, Gm5802, ENSMUSG00000114571, Fdft1, Extl3, Nuggc, Mir6539, ENSMUSG00000114621, Mir6950, ENSMUSG00000114316, Pebp4, ENSMUSG00000114446, Sorbs3, Med4, Zc3h13,
Gm30246, Rgcc, Sugt1, Pcdh17, 4930529K09Rik, Gm48922, Pcdh9, Klf5, ENSMUSG00000115366, Gm34643, 4930432J09Rik, Gm48971, Cldn10, Ipo5, Dock9, Pcca, Ghr, ENSMUSG00000114998, Dab2, Osmr, Nup155, Nipbl, Rai14, 4930556M19Rik, ENSMUSG00000115151,
Tars1, Tspyl5, Rpl30, Stk3, Osr2, Ywhaz, Ncald, Klf10, ENSMUSG00000115009, Gm45924, Cthrc1, Slc25a32, Dcaf13, Trps1, Deptor, ENSMUSG00000115200, Derl1, Zhx1, Gm29394, Gm24041, Gm7691, Zfp572, Gm2682, ENSMUSG00000116289, ENSMUSG00000115693,
Ptk2, Gm49066, ENSMUSG00000099958, Arc, 4933427E11Rik, Them6, Gm28113, Zc3h3, Mroh6, Sack1h, ENSMUSG00000088128, Adck5, Kifc2, Zftraf1, Ppp1r16a, Lrrc14, Recql4, Apol6, Gm49410, Eif3d, Pvalb, C1qtnf6, Card10, Lgals2, Maff,
Tmem184b, Ddx17, Gm23220, Sgsm3, Mrtfa, 4930483J18Rik, Slc25a17, Aco2, Phf5a, Septin3, Smdt1, A4galt, 5031439G07Rik, Gramd4, Ppp6r2, Ncaph2, Lmf2, Slc2a13, Prickle1, ENSMUSG00000116237, Tmem117, Slc38a2, Gm49449, 4930578M01Rik, Gm25999,
Gm49458, Fmnl3, Cox14, Gm16537, Atf1, Smagp, Cela1, Slc4a8, Nr4a1, Krt86, Krt79, Krt8, Tns2, Atf7, Calcoco1, Hoxc10, D930007P13Rik, Itga5, Gtsf1, ENSMUSG00000084304, Gm15835, Cdip1, Carhsp1, Hapstr1, Socs1
